Organism: Bos taurus
Source: Gene Ontology annotations
Aspect: molecular function
Evidence codes: IEA electronic annotation; ISS sequence or structural similarity

Genes annotated directly (1):
- SOD1 (superoxide dismutase 1): enables, ISS

Genes annotated directly: enables, IEA (5):
ATP2B4, AKAP5, SLC9A1, PPP3CB, NFATC1

GO term: protein phosphatase 2B binding
Binding to a protein phosphatase 2B.
Identifier: GO:0030346
Synonyms: calcineurin binding
Parent terms: is a protein phosphatase binding
